methylenetetrahydrofolate dehydrogenase (NAD+) activity
Saccharomyces cerevisiae S288C, Gene Ontology annotations

Catalysis of the reaction: (6R)-5,10-methylene-5,6,7,8-tetrahydrofolate + NAD+ = (6R)-5,10-methenyltetrahydrofolate + NADH.

Identifier: GO:0004487
Parent terms: is a oxidoreductase activity, acting on the CH-NH group of donors, NAD or NADP as acceptor
Aspect: molecular function
Evidence codes: IBA biological aspect of ancestor; IEA electronic annotation; IMP mutant phenotype; RCA reviewed computational analysis

Genes annotated directly (1):
- MTD1 (methylenetetrahydrofolate dehydrogenase (NAD(+))): enables, IMP PMID:8416923; IEA; IBA; RCA (part of chorismate metabolic process; occurs in cytosol; has input 5,10-methylenetetrahydrofolic acid; has input NAD(1-); has output chemical entity); 2 more
